Organism: Sus scrofa
Source: Gene Ontology annotations
Aspect: cellular component
Evidence codes: IBA biological aspect of ancestor

Genes annotated directly (1):
- PIK3R4 (phosphoinositide-3-kinase regulatory subunit 4): is active in, IBA

GO term: nucleus-vacuole junction
An organelle membrane contact site formed between the vacuole membrane and the outer nuclear membrane. In S. cerevisiae these contacts are mediated through direct physical interaction between Vac8p and Nvj1p.
Identifier: GO:0071561
Synonyms: nucleus-vacuole membrane contact site; NV junction; NVJ
Parent terms: is a organelle membrane contact site
